# Cbfa2t3

Organism: Mus musculus
Source: miEAA, miRTarBase mature

microRNAs (6):
mmu-miR-15a-5p, mmu-miR-3065-5p, mmu-miR-335-3p, mmu-miR-350-3p, mmu-miR-452-5p, mmu-miR-5101
